GO term: retinal bipolar neuron differentiation
Species: Homo sapiens
Database: Gene Ontology annotations
Description: The process in which a relatively unspecialized cell acquires specialized features of a bipolar cell, the last neuron to be generated in the retina.
Identifier: GO:0060040
Parent terms: is a glutamatergic neuron differentiation; part of neural retina development; part of retina morphogenesis in camera-type eye
Aspect: biological process
Evidence codes: IEA electronic annotation

Genes annotated directly (1):
- ZHX2 (zinc fingers and homeoboxes 2): involved in, IEA
